Transcription factor: RXRA (retinoid X receptor alpha)
Species: Homo sapiens
Database: ChEA3 tissue library, innate immunity
Content: genes co-expressed with the factor in samples of this tissue

Co-expressed genes (300):
FAM78A, GNAI2, SH3BP1, MYO1F, INPPL1, KCNAB2, WDR81, AP1B1, ZBTB7B, MKNK1, SCAMP2, PLEKHO2, ZYX, EXOC3, NISCH, ARRB2, GRK2, PRKACA, CSF1R, PLXND1, SLC7A8, SLC36A1, GRAMD4, TPD52L2, DNAJC5,
CORO1B, ARRB1, CTDSP1, PPM1M, MAN2B1, SFXN3, TMEM250, NCKAP5L, ARAP1, COLGALT1, SPI1, RAB5C, KIAA0930, DNM2, TFE3, CALHM2, UBAC1, CERS2, TMEM127, GGA1, RNPEPL1, GRB2, KIAA2013, ENG, SLC37A2,
CEBPA, ADAP2, PLXNB2, TMEM86A, MAFB, SLC23A2, ZDHHC7, IFFO1, CYFIP1, CLCN7, TRAF7, RAB1B, RNF166, UAP1L1, DOK2, TWF2, DNMT1, PHETA1, LASP1, GAS2L1, SETD3, ZNF768, GNPDA1, TUBGCP2, WAS,
ATP6V0A1, PGAP6, CHPF2, PACSIN2, PDXK, INO80E, RAB31, SLCO2B1, RCBTB2, ITGB2, RGL2, NIBAN2, ANKRD13D, CMTM3, PPP6R1, PLA2G15, MERTK, CSK, SUMO3, RNPEP, ESRRA, MAPKAPK3, USP4, GPX1, TMEM164,
MBD4, AP2M1, AP2A2, NACC1, SLC8B1, REEP4, TRIM65, ARHGAP30, FERMT3, FAM120A, MYO9B, ARPC1B, DGKZ, SLC16A3, DAGLB, TOR4A, TBC1D9B, TATDN2, LYL1, RAP1A, DCAF15, ADORA3, WIPI2, COTL1, RREB1,
ALDH3B1, DENND4B, CAMK1, TMEM94, DOK1, NCKAP1L, DEF8, LIMK1, SSBP4, APMAP, MAP1S, TPCN1, SASH3, TLN1, PXN, KCNE3, FMNL1, ATP6V0C, ANXA11, PLCB3, GRK6, ZNF646, HCLS1, HTT, SH3TC1,
ATG7, ABHD17A, TGFBR2, C2CD2L, DOK3, TM6SF1, PLEC, CTDNEP1, SNX1, TGFBI, GASK1B, LDB1, WWP2, FAT2, CFL1, SUFU, IL17RA, EMILIN2, ARHGAP18, TPRG1L, PNPLA6, HAVCR2, PFN1, SLC38A10, NRROS,
WDR91, SCAMP4, MFSD1, ZBTB47, SLC4A2, HPS1, HPCAL1, RGS19, PPM1F, DOCK2, CAB39, MAP3K3, ADCY7, NPL, CD180, HMGXB3, WDTC1, MACROH2A1, PWWP2B, PHC2, EEPD1, CMKLR1, RIN3, ARRDC2, TTC7A,
RCC2, RNF135, ASB13, PCBP1, FOXO4, PTPA, ANKH, NAGA, SPG21, IMPDH1, UBTD1, CAPZB, GAS7, SLC46A1, PECAM1, APOBR, NLRX1, ITGB5, AP2A1, FHOD1, ARPC4, GMIP, POLD1, ULK3, ATF6B,
TGOLN2, PPP1R12C, LACC1, ZNF710, PLCB2, ITPK1, TRAPPC14, HM13, TGFBRAP1, NCF4, ARHGAP4, ABCC3, TPP1, KIF1C, PIP5K1C, SIGLEC7, RAB3IL1, UNC13D, SGPL1, KREMEN2, BRPF1, ARHGDIB, SH3BP2, IFNGR1, ABR,
DAB2, GAA, CSRP1, MAP3K11, PLPBP, RP11-177C12.1, TMEM129, SLC38A7, MAPK14, SSH3, SIPA1, TADA3, EVI2A, ATP6AP1, LTBR, C5AR1, SLC39A1, GALM, TGFB1, WIPF1, APBB1IP, USF2, PTPN6, PLBD2, RABL6,
FPR3, ZNF219, TSPAN15, PCYT1A, PTTG1IP, ARHGEF1, ENTR1, TKT, CLN6, STXBP2, TEX261, TNFRSF1A, FAM20C, APH1A, WBP1L, C8orf58, CERK, SNX12, SLC37A4, P2RY11, CAMTA2, ADAM15, LPAR6, M6PR, KLF16
